Set: growth cone membrane
Species: Homo sapiens
Database: Harmonizome dataset COMPARTMENTS Text-mining Protein Localization Evidence Scores
Description: The portion of the plasma membrane surrounding a growth cone. (Gene Ontology, GO_0032584)
Set type: cellular component
Association: protein-cellular component associations from automated text-mining of biomedical literature
Measurement: association by text-mining

Genes (22):
GAP43, CNTN2, MICAL1, NDUFB11, KIF2A, SERPINA4, SACS, MARCKS, CALM3, CALM2, CALM1, SRC, LGALS3BP, GPR162, NGF, NTN1, CD151, L1CAM, CSF1R, SEMA3A, IGF1, LYN
